microRNA set: NMDA glutamate receptor activity (GO:0004972)
Species: Rattus norvegicus
Database: miEAA, GO Annotations indirect mature

microRNAs (2):
- rno-miR-132-3p
- rno-miR-139-5p
